Organism: Mus musculus (genes given as human orthologs)
Source: Harmonizome dataset Allen Brain Atlas Adult Mouse Brain Tissue Gene Expression Profiles
Set type: tissue
Association: gene-tissue associations by differential expression of gene across tissues
Measurement: gene expression by in situ hybridization

High expression (386):
GLTPD2, EXD1, CYP2F1, SLC37A2, CEP43, IL33R, FAM169A, TEDDM1, MOS, LRRC61, CLPTM1L, CHCHD2, SLC9B2, PTGER2, RBPJ, CAND1, CCDC89, WDR75, RIGI, KIF3A, NPAS1, ENO3, NAA50, PPARA, AGTR2,
NECAP1, LRRCC1, BCAS1, MIF, SHD, NLRP6, TEX35, REC114, SEC24A, LRRC24, PPP1CB, SLC4A9, ALDOC, MOB3A, PMS1, ERCC6L, NANOS3, HINT3, KCNS3, NOPCHAP1, MBD5, SLFNL1, PTTG1, RPUSD4, C9orf72,
TMEM81, SELE, SORD, BBS4, FAM229B, VPS33B, PRSS36, MRPL21, CYP2S1, SPEM1, BLOC1S5, MTMR2, WARS1, ANXA10, TRIM7, CD3G, MBOAT1, SLC18A2, ZNF169, TTC23L, ZCWPW2, PAFAH1B3, CD300LG, RIDA, PCDH9,
ZNF106, SNX13, FYTTD1, DNPEP, UQCRFS1, DNAAF2, MYOM2, BLOC1S6, HSPA9, COLGALT2, APOL2, CPLX1, LIX1, TXNRD1, FSIP2, SLC22A23, BBS5, PIGL, SV2A, PPIF, CTPS2, PJVK, MRGBP, PDILT, LDAH,
GALNT4, ZNF384, SLC6A3, CETN1, C8orf76, COASY, SLC35H1, CHRNB3, COG6, TMEM208, PRDX2, CHCHD1, RRP12, MICOS10, DBX1, RBPJL, MIX23, HHATL, SLC36A1, VPS41, PALS1, CCDC93, ANKRD34B, ARHGEF11, UNKL,
TYK2, SPSB2, BCL2, ABRA, ANO10, OMD, PPARGC1A, ATP7B, USP8, ZNF707, PLCXD3, METTL16, FNIP2, TTF2, PHKG2, TTC39B, COQ5, WASF3, LARP4, MKRN3, LLGL1, SPN, IGSF23, FNDC10, SNRNP48,
HERC2, ENDOG, LAMTOR4, ALDH5A1, SACK1F, VDAC1, COX7A2L, ELAVL2, TAGLN3, NRARP, DIP2C, AKR1C4, GTPBP8, PAQR5, DGUOK, OR2V2, DHX36, ARFGEF2, TXNL4A, SETD4, TMEM53, ARMCX6, MRPS9, IARS2, SPACA9,
DNAJC1, CNST, SCIN, PSMB9, PMEL, FOXA2, NDUFAB1, C1orf159, PIGQ, ZNF665, TMEM80, CHEK2, SLC35A3, RECQL5, AP2M1, GCH1, ATG4B, SLC39A13, IL1B, PTCD2, ATAD2B, ATP5MJ, ARMC6, ALDH1A1, THADA,
LIPH, LRRC69, TMEM127, UQCRHL, ASB1, ATP5MG, SLC39A7, TOGARAM2, LEFTY2, ELMOD1, MARK1, G6PC3, HNRNPH2, C6orf47, PGGHG, FAM81B, DNAJC9, ELP1, PARM1, SLC39A4, COPE, B3GAT3, EBAG9, PAX5, THOC7,
YES1, CCDC18, CHDH, TBCD, FBXW10, CPA5, RAB11A, SLC7A13, MPC1, MSS51, NDUFAF4, RIPK3, RRAGB, ADAD2, NLRP12, CALR3, NDUFAF2, CCDC51, ZPLD1, NTSR1, ALDH1L1, TEKT4, PCNP, EN1, LGI3,
CHAF1B, INVS, SLC35B4, CCDC124, RLIM, SMC4, SLC35G2, NSUN4, QTGAL, EBNA1BP2, PITRM1, RAPGEF6, KANSL1L, ALK, DDX56, TNKS, XPO4, TMEM250, CCDC178, CAST, TNFSF14, AFG2A, C1QL2, CCDC63, DPYSL3,
GABRB2, S100A9, PLXNA1, KLHL9, STAT6, GSDMD, LSM10, ZIC3, NCKIPSD, RRAGA, TSEN15, PARG, PIGY, GOT2, PRMT9, TOMM22, GLYCTK, GPR20, NAPSA, MANSC4, TCHP, CFAP95, INSC, RIC3, SURF1,
SH2D3C, CSDE1, DYNLT3, SS18L2, GLS2, AMTN, SEC23A, EMILIN3, GTF3C6, CPEB3, TMTC3, DNAJA3, DDC, ART3, ZNF551, MAPK8IP1, GSDME, NEMP1, MZT1, ZNF395, ZNF804B, TMPRSS15, NDUFA1, IL22RA1, SLC30A5,
TMEM126B, WARS2, NRIP2, PGAP6, HPF1, GRK4, FITM2, RND1, USP18, TBXAS1, ZNF558, RAB33B, SDCCAG8, HAUS2, ABCB9, CLRN3, NDUFA3, NBEAL2, CADM4, DMAC2, GPR75, TRNT1, NR1I3, UBE2V2, ZNF275,
MRPL9, PRR18, TXNRD3, TMEM65, CD48, RAD1, LOC100506944, ATG16L1, TEX44, GUCY2C, LGMN, PXMP2, TEKTL1, TNN, PHF7, BAP1, DVL3, INTS2, REEP1, EEF1E1, TYMS, USPL1, PUDP, DDX49, TSSK1B,
ERP27, RCAN2, NEB, RPL12, RRAGC, POGLUT2, KIFC3, CTBP1, NIPA1, RIN3, DHRS1

Low expression (289):
FNDC3B, C8orf74, MZF1, COX7A1, CNOT4, SP7, PIEZO2, DPEP1, PCDHGA6, B3GNT2, SP110, MAJIN, SLC16A7, SSMEM1, MYBPC2, AXIN2, RNF169, MCM6, SLC66A1, ADH1C, KCNQ4, KMO, DHFR, ITGA8, SRPK3,
PLA2G2D, RELN, TM4SF4, LRRC30, CLDN10, CATSPER1, DDX3Y, GCFC2, NRAS, CA5B, CPLX4, MNMIP1, PCDHGA4, MPZL2, MAGT1, PLEK, PFKFB4, DCPH1, SKAP1, DPH6, MEI4, PIWIL4, IL2RB, KCNMB2, PP2D1,
EFHC1, BCL2L11, ZIC1, NECAP2, DCTPP1, HLF, EXPH5, MYO1E, TOM1L1, PARP9, ELK3, FRMD6, USP46, SYCP1, KIF4A, NLRP3, TCEANC, PRKCA, STOML3, HES5, GBP5, EIF4EBP1, NPR1, ARHGAP31, CFAP96,
TNRC18, GPR149, KCNU1, OR1D2, GNA14, SLC46A1, CFAP54, VEGFC, DRC5, CD28, ALPI, FOXO1, CDT1, ADAMTS20, HK3, OR51A7, SERPINB9, CTDSP1, MAFB, PCDHGA1, NALCN, STON1, P2RX2, PCDHGB2, SERP1,
GRAP, NR2F1, MRGPRX2, FLI1, TSPAN5, CUL7, DDX6, VASN, TXNDC2, TMEM100, CEP57L1, MYOZ1, COL8A2, DYRK1B, SPTLC3, SSTR5, C2orf80, TGFB1I1, C19orf67, PUS3, MRC2, CAPG, PLPPR1, SCNN1A, HOXB3,
SYNPO2L, ERMAP, MPHOSPH10, CALML4, KRT7, SERPINA10, MMP2, SUSD6, MPEG1, SON, CDX2, FBXO47, HIGD1C, OOSP2, NR3C1, NXNL2, SHBG, BCL9L, LSM2, PRKCQ, PIK3R1, FREM2, FKBP5, SOCS6, FIZ1,
CCNG1, ARID5A, SDC4, CDK19, PDE7B, KCNMB1, TICAM2, ATP7A, MYH3, PKD1L3, ALKBH1, EGFR, RNF20, CYP20A1, CFAP44, HIC1, S100A6, CCDC14, KCNIP2, FBXO6, CENPI, ATP10B, FYCO1, UQCC6, REM2,
FMN1, PNRC2, DKK1, SLC4A1, PARD3B, ISLR2, COL4A3, ACAP3, MMP28, SLC7A11, FBP2, GPR151, AMER3, MMD, TTR, CD36, STRC, TSACC, FIGNL1, PTPRR, POLD2, EGFL6, ANTXR2, VIL1, IRF5,
CA12, FGFBP3, PRR23A, GEMIN4, IRF1, GABRG3, NMUR2, GOLGA7B, TMEM185B, LZIC, KDM8, PLSCR4, LRRTM1, SH2D6, TRPM8, SLC68A1, SLC39A8, HYAL3, ETV4, CYB5B, APEX2, LMO2, NIPAL1, ZRANB3, HAS1,
HOXD13, PRKCD, MUC15, MAP3K14, SMAD3, HAL, KLK12, VASH1, GMEB1, MSTN, TRDN, CRYM, SNRNP200, DARS2, OR9Q1, TP53RK, RIMS4, CD68, ZNF354A, MCOLN3, POLR2G, CAMK2A, MORN5, PPP1R14D, GZMA,
ADAM11, CD37, CCDC28B, TOX, CRISPLD1, MTPN, GCM2, POPDC2, SUMO2, L3MBTL3, UBE2C, ADAMTS15, TTC16, ARHGAP17, BAIAP2L2, FCGR2A, TEKT3, YTHDC1, MPIG6B, TCF4, SLC26A11, SMARCAD1, ZNF438, SPAG8, MAML3,
EHD2, EMILIN1, SLC22A6, AQP2, CRIP1, THBS2, KCNK4, MDK, RAB32, BIK, IFT27, GM2A, CALHM4, CACNA1S

Gene list: m2 part of pararubral nucleus
